Gene set: hgfdxgfgh
Species: Homo sapiens
Database: Enrichr library Enrichr Users Contributed Lists 2020
Set type: gene lists contributed by users
Resource: https://maayanlab.cloud/Enrichr

Genes (11):
- B2M (beta-2-microglobulin)
- CCDC80 (coiled-coil domain containing 80)
- CD151 (CD151 molecule (Raph blood group))
- CD274 (CD274 molecule)
- CDKN2A (cyclin dependent kinase inhibitor 2A)
- CDKN2B (cyclin dependent kinase inhibitor 2B)
- CP (ceruloplasmin)
- CYB5B (cytochrome b5 type B)
- ELMO3 (engulfment and cell motility 3)
- FADS3 (fatty acid desaturase 3)
- FSD2 (fibronectin type III and SPRY domain containing 2)
